Organism: Homo sapiens
Source: Probes & Drugs

Targets (4):
- ALDH1A1 (aldehyde dehydrogenase 1 family member A1): biochemical pActivity 4.65
- KDM4E (lysine demethylase 4E): biochemical pActivity 4.5
- RORC (RAR related orphan receptor C): biochemical pActivity 4.6
- HPGD (15-hydroxyprostaglandin dehydrogenase): biochemical pActivity 4.55

Compound: WAY-384742
